# mononuclear cell differentiation (GO:1903131)

Organism: Rattus norvegicus
Source: miEAA, GO Annotations indirect mature

microRNAs (1):
- rno-miR-34a-3p
